Synechocystis sp. PCC 6714: curated Gene Ontology annotations
Source: UniProt-GOA
Evidence codes: ISS sequence or structural similarity

plasma membrane-derived thylakoid membrane (cellular component, GO:0031676)
- psbU (Photosystem II extrinsic protein U): located in, ISS
